# autosomal recessive nonsyndromic deafness 37

Organism: Xenopus tropicalis
Source: Alliance of Genome Resources disease annotations
Evidence codes: IEA electronic annotation

An autosomal recessive nonsyndromic deafness that is characterized by prelingual onset and has material basis in mutation in the MYO6 gene on chromosome 6q14.

Associated genes (1):
- myo6 (myosin VI): implicated via orthology, IEA based on MYO6 (Hsa), Myo6 (Mmu)

Identifier: DOID:0110495
Synonyms: autosomal recessive deafness 37; AUTOSOMAL RECESSIVE NONSYNDROMIC HEARING LOSS 37; DFNB37
Parent terms: is a autosomal recessive nonsyndromic deafness
